microRNA set: Hspd1
Species: Mus musculus
Database: miEAA, miRTarBase mature

microRNAs (1):
mmu-miR-1a-3p
